Regulator: Ascl3 (achaete-scute family bHLH transcription factor 3)
Organism: Mus musculus
Source: RegNetwork

Targets (5):
- Ascl3 (achaete-scute family bHLH transcription factor 3)
- Myod1 (myogenic differentiation 1)
- Tcf12 (transcription factor 12)
- Tcf3 (transcription factor 3)
- Tcf4 (transcription factor 4)
